photoperiodism (GO:0009648)
Homo sapiens, miEAA, GO Annotations indirect mature

microRNAs (65):
hsa-miR-106b-5p hsa-miR-107 hsa-miR-124-3p hsa-miR-129-5p hsa-miR-1290 hsa-miR-141-3p hsa-miR-142-3p hsa-miR-147a hsa-miR-152-3p hsa-miR-17-5p hsa-miR-182-5p hsa-miR-19a-3p hsa-miR-19b-3p hsa-miR-203a-3p hsa-miR-20a-5p hsa-miR-20b-5p hsa-miR-21-5p hsa-miR-2113 hsa-miR-26b-5p hsa-miR-302b-5p hsa-miR-302d-5p hsa-miR-3122 hsa-miR-3129-3p hsa-miR-33b-3p hsa-miR-34a-5p
hsa-miR-3622a-5p hsa-miR-3680-3p hsa-miR-3913-5p hsa-miR-3929 hsa-miR-4325 hsa-miR-4423-3p hsa-miR-4478 hsa-miR-450a-1-3p hsa-miR-450b-3p hsa-miR-450b-5p hsa-miR-4635 hsa-miR-5010-3p hsa-miR-507 hsa-miR-5089-5p hsa-miR-515-3p hsa-miR-519d-3p hsa-miR-519e-3p hsa-miR-526b-5p hsa-miR-548a-3p hsa-miR-548ar-3p hsa-miR-548az-3p hsa-miR-548az-5p hsa-miR-548e-3p hsa-miR-548f-3p hsa-miR-548t-5p
hsa-miR-552-5p hsa-miR-557 hsa-miR-5571-5p hsa-miR-5582-3p hsa-miR-5582-5p hsa-miR-5583-5p hsa-miR-580-3p hsa-miR-6513-5p hsa-miR-6728-5p hsa-miR-6818-5p hsa-miR-6826-5p hsa-miR-769-3p hsa-miR-7703 hsa-miR-887-5p hsa-miR-93-5p
